EBC1_LUNG
Homo sapiens, Harmonizome dataset CCLE Cell Line Proteomics

Lung Squamous Cell Carcinoma cell line (Cancer Cell Line Encyclopedia)

Link: https://depmap.org/portal/cell_line/EBC1_LUNG
Set type: cell line
Association: gene-cell line associations by differential expression of genes across cell lines
Measurement: protein expression by mass spectrometry

Genes (322):
PDLIM2, ADO, AMOT, CSGALNACT2, SLC6A9, C15orf40, DCAF6, UNC45A, SHFL, OCIAD1, SNX7, HYI, SNTA1, ASNSD1, IFT74, RBBP9, UTP3, ANKRD13D, PPIA, METAP1D, FIG4, GSTT2, DPP8, PARD6G, SPP1,
TPRG1L, SCN11A, MAF1, STK25, KAT6B, TMED8, DPH2, RAB3B, LAMA1, DOLK, LRMDA, FSD1, SRP68, PZP, EIF2AK2, TSPAN13, EMC1, CCDC77, FASTKD3, BCAS2, SREK1, BRK1, TST, SORT1, HSPBAP1,
PRKD2, TSLIG1, UBE2D2, MAP1B, RAC1, FARSB, CDAN1, AGAP1, MSN, NID1, NUBP1, PLAA, TRAF3IP2, DCTN1, HSH2D, CDC5L, TRIM14, DYNLT3, APBB2, MEX3D, PNMA5, RPLP0, ALDH1L1, CCT3, DPP7,
SFN, PIAS1, WDR77, DDX39B, ALDH2, FAM117B, VPS33B, KEAP1, ZNF106, TAB2, ALG6, STAM2, RARS1, CELSR1, SOX6, RPUSD3, KRT2, ARFGEF3, MAP2K1, NR2C2, LRRC8D, PCYOX1L, APOO, NOAZFP, MRFAP1,
TKFC, PEX19, PAM, EFR3A, SIGMAR1, CTPS1, ZMIZ1, CRACR2A, CIZ1, PPP2R5C, RNF2, NIPAL1, VAPB, PLAT, HSPA6, SNAPIN, TTYH3, PAG1, ATP5IF1, PPP2R3C, CCN1, CYRIA, NECTIN3, CHD1, CNST,
SNX25, PDCD6, SHB, HADHB, PIK3CB, ELOB, TAF10, ATG101, TIPRL, STK26, EFHD2, KLF10, PIAS2, DCXR, SRSF3, AK5, GGA1, HACD3, MIPEP, GEMIN2, THY1, WDR5, PRUNE1, BOLA2, CEP170,
RPL35A, KCMF1, MLX, RGL2, EXOSC9, CINP, SUV39H2, SNX19, SMYD5, DYNC2H1, LRRC1, FKBP5, TBC1D20, CUL3, DDX18, MKLN1, PCOLCE, LHPP, FBLIM1, TIMELESS, IDH1, YAF2, ANGEL2, PPP1R7, PARS2,
NOP10, SNCB, RIN3, GRPEL1, PPP1R10, TLR9, NPTXR, SLF2, GPSM1, CALML3, PRAF2, NT5C3A, FABP6, NOL4, AHCTF1, P2RX4, FTSJ3, SH3BP5, TRAPPC6A, NECAP2, FGGY, SUPT6H, C18orf32, PSMC1, FURIN,
MCCC2, BIRC2, MAP4, PCBP2, GATD3, TXN, ESS2, SLC26A6, SUGP1, DCUN1D5, PON2, EHBP1, ESRRA, HADHA, LTN1, SACK1D, C19orf25, FMNL2, UBE2G2, ATG9A, PA2G4, API5, SVBP, NAA35, MRPL44,
AMBRA1, CAPNS1, WDR70, ANKH, CMAS, CACUL1, FARP2, CHKA, MMADHC, JARID2, ADI1, HNMT, SS18L2, PIK3C2B, KIF1B, RHOT2, PRICKLE4, ITGA6, BPTF, TBC1D22A, AUP1, TXNRD2, LBR, MTCL1, ZDHHC20,
ITGAV, CBARP, GARRE1, CCDC88B, GOLGA3, ZNF219, LDAF1, TAF12, PGAP6, TIMM44, GPS1, DPH1, GNL3, STAT1, BOLA3, KLHL11, ITGB8, CEP164, GULP1, VAT1L, TPP1, TPPP, UBXN6, SGCD, C1S,
TSC22D1, RAVER1, XPO4, CNOT6L, BABAM1, OSGEP, CLDN6, DNASE1L1, PBRM1, SLC2A3, NAXD, TFDP2, CEP55, PHF21A, VASP, PGM1, YEATS2, NXN, FAM168A, ZBTB4, OLA1, POLA1, C2CD5, PTBP2, SUPV3L1,
TCOF1, RBBP8, MANBAL, NPEPPS, MZT2A, JADE3, GGCT, PLOD1, NT5C3B, LIMK2, CDK19, CHURC1, GLUL, TNRC18P2, KANSL1, MSL3, MBL2, PTPRF, GPHN, LSAMP, CDCA2, GTF2A1
